M1 macrophage, Bladder, Bladder Cancer
Homo sapiens, CellMarker 2.0

Cell Ontology: CL:0000863
Papers: Immunosuppressive tumor-associated macrophages expressing interlukin-10 conferred poor prognosis and therapeutic vulnerability in patients with muscle-invasive bladder cancer. Journal for immunotherapy of cancer 2022 (PMID 35338085)
Tissue: Bladder
Condition: Bladder Cancer

Marker genes (3):
- CCL5 (C-C motif chemokine ligand 5): experiment (PMID 35338085)
- CCR7 (C-C motif chemokine receptor 7): experiment (PMID 35338085)
- TNF (tumor necrosis factor): experiment (PMID 35338085)
